Gene list: PMC6507321-ol-17-06-5425.nxml--ATR ATR
Species: Homo sapiens
Database: Enrichr library Rummagene kinases
Study: PMC6507321
Set type: gene sets mined from supplementary tables of open-access papers
Resource: https://rummagene.com/

Genes (22):
- BMPR1A (bone morphogenetic protein receptor type 1A)
- CDC73 (cell division cycle 73)
- CDKN2A (cyclin dependent kinase inhibitor 2A)
- DDB2 (damage specific DNA binding protein 2)
- ERCC3 (ERCC excision repair 3, TFIIH core complex helicase subunit)
- EXT2 (exostosin glycosyltransferase 2)
- FANCD2 (FA complementation group D2)
- FANCI (FA complementation group I)
- FLCN (folliculin)
- HNF1A (HNF1 homeobox A)
- MET (MET proto-oncogene, receptor tyrosine kinase)
- MLH1 (mutL homolog 1)
- MSH3 (mutS homolog 3)
- NF1 (neurofibromin 1)
- NRAS (NRAS proto-oncogene, GTPase)
- PIK3CA (phosphatidylinositol-4,5-bisphosphate 3-kinase catalytic subunit alpha)
- PIK3R1 (phosphoinositide-3-kinase regulatory subunit 1)
- POLE (DNA polymerase epsilon, catalytic subunit)
- PTCH1 (patched 1)
- RAC1 (Rac family small GTPase 1)
- RAD51D (RAD51 paralog D)
- XRCC2 (X-ray repair cross complementing 2)
